Disease: Acquired genu recurvatum
Species: Homo sapiens
Database: DisGeNET, all sources
UMLS: C0158486
Class: Acquired Abnormality

Score 0.1 to 0.3 (23):
COL1A2, COMP, FBN1, FGD1, GRIA3, HRAS, KRAS, NRAS, PTEN, SKI, SLC6A9, CTDP1, AP4M1, TRIP11, AP4B1, AP4S1, AP4E1, MCOLN1, XYLT1, CDT1, CANT1, ANO5, SH3PXD2B
